Set: PMC3683050 F11
Species: Homo sapiens
Database: Enrichr library PFOCR Pathways 2023
Study: PMC3683050
Set type: genes read from a pathway figure of a published paper
Resource: https://pfocr.wikipathways.org/

Genes (10):
- DAXX (death domain associated protein)
- ECSIT (ECSIT signaling integrator)
- FAS (Fas cell surface death receptor)
- GCK (glucokinase)
- GRB2 (growth factor receptor bound protein 2)
- JUN (Jun proto-oncogene, AP-1 transcription factor subunit)
- NLK (nemo like kinase)
- TAB2 (TGF-beta activated kinase 1 (MAP3K7) binding protein 2)
- TNF (tumor necrosis factor)
- TRAF2 (TNF receptor associated factor 2)
